Curated Gene Ontology annotations of one organism
Evidence codes: ISS sequence or structural similarity

C-C chemokine receptor activity (molecular function, GO:0016493)
- CCR5 (C-C chemokine receptor type 5): enables, ISS

RNA nuclease activity (molecular function, GO:0004540)
- ANG (Angiogenin): enables, ISS

actin binding (molecular function, GO:0003779)
- ANG: enables, ISS

copper ion binding (molecular function, GO:0005507)
- ANG: enables, ISS

heparin binding (molecular function, GO:0008201)
- ANG: enables, ISS

protein homodimerization activity (molecular function, GO:0042803)
- ANG: enables, ISS

signaling receptor binding (molecular function, GO:0005102)
- ANG: enables, ISS

tRNA-specific ribonuclease activity (molecular function, GO:0004549)
- ANG: enables, ISS

angiogenin-PRI complex (cellular component, GO:0032311)
- ANG: part of, ISS

basement membrane (cellular component, GO:0005604)
- ANG: located in, ISS

cytoplasm (cellular component, GO:0005737)
- ANG: is active in, ISS

endocytic vesicle (cellular component, GO:0030139)
- ANG: located in, ISS

external side of plasma membrane (cellular component, GO:0009897)
- CCR5: located in, ISS

extracellular region (cellular component, GO:0005576)
- RNASE6 (Ribonuclease K6): located in, ISS
- ANG: located in, ISS

growth cone (cellular component, GO:0030426)
- ANG: located in, ISS

lysosome (cellular component, GO:0005764)
- RNASE6: located in, ISS

neuronal cell body (cellular component, GO:0043025)
- ANG: located in, ISS

nucleolus (cellular component, GO:0005730)
- ANG: located in, ISS

nucleus (cellular component, GO:0005634)
- ANG: located in, ISS; is active in, ISS

plasma membrane (cellular component, GO:0005886)
- MC1R (Melanocyte-stimulating hormone receptor): located in, ISS
- CCR5: located in, ISS

actin filament polymerization (biological process, GO:0030041)
- ANG: involved in, ISS

angiogenesis (biological process, GO:0001525)
- ANG: involved in, ISS

cytoplasmic stress granule assembly (biological process, GO:0034063)
- ANG: involved in, ISS

hematopoietic stem cell proliferation (biological process, GO:0071425)
- ANG: involved in, ISS

negative regulation of apoptotic process (biological process, GO:0043066)
- ANG: involved in, ISS

negative regulation of smooth muscle cell proliferation (biological process, GO:0048662)
- ANG: involved in, ISS

negative regulation of translation in response to stress (biological process, GO:0032055)
- ANG: involved in, ISS

positive regulation of endothelial cell proliferation (biological process, GO:0001938)
- ANG: involved in, ISS

positive regulation of protein secretion (biological process, GO:0050714)
- ANG: involved in, ISS

rRNA transcription (biological process, GO:0009303)
- ANG: involved in, ISS

response to hypoxia (biological process, GO:0001666)
- ANG: involved in, ISS

signaling (biological process, GO:0023052)
- ANG: involved in, ISS

Organism: Miopithecus talapoin
